# Anorexia

Organism: Homo sapiens
Source: Rat Genome Database disease ontology annotations
Evidence codes: EXP inferred from experiment; IAGP association of genotype and phenotype; IDA direct assay; ISO sequence orthology; TAS traceable author statement

The lack or loss of APPETITE accompanied by an aversion to food and the inability to eat. It is the defining characteristic of the disorder ANOREXIA NERVOSA.

Genes annotated directly (35):
- ABAT (4-aminobutyrate aminotransferase): ISO PMID:6534893
- CCK (cholecystokinin): EXP from CTD PMID:22903826
- CPA1 (carboxypeptidase A1): IAGP from ClinVar PMID:23955596
- CRH (corticotropin releasing hormone): EXP from CTD PMID:16420149; ISO PMID:12429558 | induces, ISO PMID:11981590
- CRHR1 (corticotropin releasing hormone receptor 1): EXP from CTD PMID:16420149
- CRHR2 (corticotropin releasing hormone receptor 2): EXP from CTD PMID:17627984; ISO PMID:17050037
- CXCL8 (C-X-C motif chemokine ligand 8): susceptibility, IAGP PMID:24076593
- DBH (dopamine beta-hydroxylase): ISO PMID:20554938
- GBA1 (glucosylceramidase beta 1): IAGP from ClinVar PMID:1487244
- GCG (glucagon): EXP from CTD PMID:21824258
- GHRL (ghrelin and obestatin prepropeptide): TAS PMID:15788704
- GIP (gastric inhibitory polypeptide): EXP from CTD PMID:28633506
- GNAS (GNAS complex locus): IAGP from ClinVar PMID:11784876
- GPX1 (glutathione peroxidase 1): treatment, IDA PMID:12005352
- HADHA (hydroxyacyl-CoA dehydrogenase trifunctional multienzyme complex subunit alpha): IAGP from ClinVar PMID:10352164; IAGP from ClinVar PMID:25741868
- HTR1B (5-hydroxytryptamine receptor 1B): ISO PMID:15698923
- HTR4 (5-hydroxytryptamine receptor 4): EXP from CTD PMID:15146954
- IFNA2 (interferon alpha 2): EXP from CTD PMID:8759893
- IL1A (interleukin 1 alpha): ISO PMID:8748250
- IL1B (interleukin 1 beta): EXP from CTD PMID:12077204; ISO PMID:22902858
- IL1RN (interleukin 1 receptor antagonist): EXP from CTD PMID:25392278; ISO PMID:9688694
- IL2 (interleukin 2): EXP from CTD PMID:8635092
- MAPT (microtubule associated protein tau): IAGP from ClinVar
- NPSR1 (neuropeptide S receptor 1): ISO PMID:19821837
- NPY (neuropeptide Y): EXP from CTD PMID:16084549; ISO PMID:17234300
- NPY1R (neuropeptide Y receptor Y1): ISO PMID:17234300
- OPRL1 (opioid related nociceptin receptor 1): treatment, ISO PMID:11981590
- PTGS2 (prostaglandin-endoperoxide synthase 2): treatment, ISO PMID:22902858
- PYY (peptide YY): EXP from CTD PMID:22903826
- SLC4A1 (solute carrier family 4 member 1 (Diego blood group)): IAGP from ClinVar PMID:25741868
- TAC1 (tachykinin precursor 1): EXP from CTD PMID:30336258
- TNF (tumor necrosis factor): EXP from CTD PMID:25392278
- TNFRSF10A (TNF receptor superfamily member 10a): EXP from CTD PMID:19652058
- TNFRSF1A (TNF receptor superfamily member 1A): EXP from CTD PMID:18801959
- UCN2 (urocortin 2): EXP from CTD PMID:17627984

Identifier: DOID:9001109
Synonyms: Anorexias
Parent terms: is a Digestive Signs and Symptoms
